Gene set: trunk musculature
Species: Danio rerio
Database: FishEnrichr library Phenotype GeneRIF Predicted zscore
Set type: genes predicted for the term from their co-expression with genes already linked to it

Genes (74):
actc2, amotl2a, angptl1a, angptl2b, aqp8a.1, avpr1aa, bmp10, cav1, ccdc80, cemip2, cmlc1, creb3l2, ctnna1, dock1, dtnba, dusp6, ednraa, efemp2a, egfra, fgf3, flii, flncb, gata4, gata5, gata6,
gpib, hsp90aa1.1, hspb11, hspb7, il6st, itga5, jam3b, kank2, kcnh6a, krt8, lama5, lrrc39, ltbp3, mcamb, mef2ca, mespaa, msrb3, mustn1b, mvp, mylk3, myo18ab, myo1cb, myo1ea, myod1, nkx2-5,
nppa, nppb, pard6gb, plod1a, plxnb2a.1, ppp2r3a, rbm24a, rnf207b, rock2a, smad1, smyd1b, spns2, stat3, tbx20, tbx5a, tcf21, tgfb2, tgfb3, tnnt2a, trim63a, trpv4, unc45b, vclb, yap1
